Organism: Drosophila melanogaster
Source: Alliance of Genome Resources curated wild-type expression

Genes expressed here (10):
- Antp (Antennapedia): (embryonic stage 8, RNA in situ) PMID:1976090; (embryonic stage 13, in situ reporter) PMID:7907545; 8 more
- dpp (decapentaplegic): (embryonic stage, in situ reporter) PMID:7906203; (embryonic stage 13, RNA in situ) PMID:7906203; 2 more
- eve (even skipped): (embryonic stage 11, immunohistochemistry) PMID:8575330; (embryonic stage 10, immunohistochemistry) PMID:8575330
- ftz (fushi tarazu): (embryonic stage, in situ reporter) PMID:1811951; (gastrula stage, immunohistochemistry) PMID:2276626; 40 more
- Kr (Kruppel): (embryonic stage, in situ reporter) PMID:7601354
- Mnn1 (Menin 1): (embryonic stage 10, RNA in situ) PMID:11223240
- Scr (Sex combs reduced): (embryonic stage 8, protein expression) PMID:7909514; (embryonic stage 14, immunohistochemistry) PMID:2573526; 2 more
- tsg (twisted gastrulation): (embryonic stage 5, northern) PMID:7958834; (embryonic stage 4, northern) PMID:7958834
- tsh (teashirt): (embryonic stage 11, immunohistochemistry) PMID:7555708
- Ubx (Ultrabithorax): (embryonic stage 14, in situ reporter) PMID:1680046; (second instar larval stage, immunohistochemistry) PMID:22967828; 9 more

Further genes annotated to more specific terms (2):
T48, CdGAPr

Structure: parasegment 4
Embryonic metameric unit comprising the posterior compartment of thoracic segment 1 and the anterior compartment of thoracic segment 2.
Identifier: FBbt:00000142
Parent terms: is a parasegment
Child terms with annotated genes: prothoracic segment posterior compartment (2); mesothoracic segment anterior compartment (1)
